Organism: Homo sapiens
Source: Enrichr library Cancer Cell Line Encyclopedia
Set type: genes highly expressed in a cancer cell line relative to other lines
Resource: https://portals.broadinstitute.org/ccle/home

Genes (201):
A2M, ABCA9, ABCB4, ACAN, ADAMTS17, ADAMTS9, ADGRL4, ADRA2A, ANGPT2, ANO4, APOD, AQP1, ARHGEF11, ASTN2, ATP10B, C10orf90, C3orf70, CADM3, CADM4, CCDC102B, CD200, CD36, CDH19, CERT1, CHL1,
CHST1, CHST2, CMTM5, CNP, CNTN4, COL13A1, COL15A1, COL23A1, CPN1, CPXM2, CSF1, CSPG4, CUBN, CYP7B1, CYTL1, DAAM2, DAB1, DEFB124, EDNRB, EGR3, EN2, ERCC1, EXTL1, F2RL2, FABP7,
FAT3, FBXL13, FGFBP2, FGL2, FLT1, FMN2, FOXD2, FOXD2-AS1, FOXD3, FREM1, FREM2, FRMD5, FRMD8, FXYD1, FZD9, GAL3ST4, GALNT13, GAS7, GDNF, GIPC3, GNG2, GNG7, GPR155, GRIK2, HMG20B,
HS3ST5, IBSP, IFNGR2, IGSF3, IL1RAPL1, INKA2, ITGA11, ITGB3, ITIH5, ITIH6, KCNN3, KIAA1549L, KLF9, LGI4, LINC00189, LINC00327, LINC02915, LMF1, LOC100130938, LOC100133039, LOC100505500, LOC100507364, LOC100507516, LOC401052, LOC730098,
LOXL3, LOXL4, LPL, LSAMP, MAG, MAML3, MC1R, MCF2L, MDGA2, MEGF8, MFSD12, MMP16, MMP17, MMP8, MOSMO, MOSPD2, MPZ, MYOZ2, NCAM2, NDP, NEUROG2, NFATC2, NGFR, NKAIN3, NPTX1,
NTM, OLFML2A, OLFML3, OLIG2, PCDHB13, PCDHB15, PCDHGA11, PCDHGC3, PDE1C, PFKFB4, PKNOX2, PLA2G7, PLP1, PLXNB3, POU3F2, PRIMA1, PTCH1, PTCHD1, PTCHD4, PTPRZ1, RASSF4, RCVRN, REM1, RFTN2, RHOJ,
ROBO4, ROPN1, S100B, S1PR2, SCARA5, SCFD2, SCRG1, SCUBE3, SDC3, SERPIND1, SGCD, SHC4, SHISAL1, SHROOM4, SLC35F1, SLC6A6, SNED1, SNRPB2, SORCS1, SOX10, SOX6, SOX8, SPRY4, SPTBN5, SRGAP2,
SSH1, SSR4P1, ST3GAL4, ST8SIA2, ST8SIA5, STK10, STK32B, STRA6, SYN3, SYT6, TAFA2, TAMALIN, TEX41, TMEM171, TMTC2, TNFAIP6, TNFRSF19, TRAF1, TRIM48, TRIM51, TSPAN11, TXK, UCN2, VIPR1, VIT,
ZNF827

Gene set: WM115 SKIN
